Organism: Sus scrofa
Source: Gene Ontology annotations
Aspect: biological process
Further genes annotated only to more specific terms: 620
Evidence codes: IBA biological aspect of ancestor; IEA electronic annotation

Genes annotated directly (2):
- WDR62 (WD repeat domain 62): involved in, IBA; IEA
- HAP1 (huntingtin associated protein 1): involved in, IBA; IEA

Genes annotated directly: involved in, IEA (26):
CHAC1, MESP1, NAV2, KAT8, ASCL1, PCSK9, WNT5A, FTSJ1, VXN, NAV1, KAT5, NTN5, MARCKS, EPHB1, CDK5RAP2, WNT1, CLN5, LEMD2, NAV3, FAT4, WNT3A, CCNYL1, DCHS1, PGBD1, CACHD1,
SLC1A1

Genes annotated directly: involved in, IBA (33):
A0A8W4FPG6, BTBD1, BTBD2, BTBD3, BTBD6, CXCR4, DAGLA, FGF1, FGF10, FGF11, FGF12, FGF13, FGF14, FGF16, FGF17, FGF18, FGF19, FGF2, FGF20, FGF22, FGF23, FGF3, FGF4, FGF5, FGF6,
FGF7, FGF9, HTT, LPAR1, PRDM12, TACC1, TACC2, TRAK2

GO term: neurogenesis
Generation of cells within the nervous system.
Identifier: GO:0022008
Synonyms: nervous system cell generation
Parent terms: is a cell differentiation; part of nervous system development
Child terms with annotated genes: gliogenesis (88); generation of neurons (583)
